Organism: Homo sapiens
Source: Enrichr library Rummagene kinases
Set type: gene sets mined from supplementary tables of open-access papers
Resource: https://rummagene.com/

Genes (181):
PPP1R14B, PRRC2C, SYCE1L, DCAF15, TRAPPC6B, EFNA1, ZNF217, GAD1, MAP1LC3A, SNURF, MPZL3, R3HDM4, SQLE, ZRSR2, RTF1, CDC50A, CDK17, INAFM1, H3-3A, ZRSR2P1, VAMP2, KCNK5, NDEL1, TMEM41B, LHFPL2,
GNAZ, PMF1-BGLAP, TNFRSF21, H1-0, PPP1R18, NUDT4, ELOVL5, SH3RF1, KISS1R, VIPR1, UBALD1, TNFRSF1A, EEIG1, ENKD1, TSC22D2, VKORC1, TGFB1, TVP23C, TPP1, CLIC3, ABI3BP, CARD19, TVP23B, ISY1-RAB43, CDKN1C,
TGFB1I1, RAB14, JUND, RBPMS, OXSR1, BHLHE40, CDKN1A, ISY1, ARL8B, MTMR10, TMEM238L, AEBP2, DHCR7, TAPBP, TVP23C-CDRT4, CBFB, BAG4, SIK1, DDIT3, PEDS1-UBE2V1, DUSP6, EDC3, METRNL, TMBIM1, FUT1,
SYT8, CORO7, PRSS22, SPPL3, ACBD3, IER2, TBX3, BCKDK, DUSP4, RREB1, ZFAND2B, SEMA7A, CPEB3, HEG1, STYX, PLAUR, TMED7-TICAM2, NT5C, H2BC5, GOLPH3, SNRPN, PER1, SREBF1, DUSP1, CPEB4,
ONECUT2, NELFA, BCL3, SERTAD3, PMF1, TMUB1, UBQLN2, VEGFB, SEC61A1, ARPC4, TMEM141, FKBP1B, PHF1, H3-5, SLC3A2, ABHD17C, FHL2, ELF3, ATXN2, TPRA1, TINAGL1, MCU, MTPN, NECTIN4, B3GNT8,
CKB, GAN, RHPN2, SEC24D, INSIG1, PEDS1, FEM1B, SKIL, RAB21, VASP, MICB, TIMP2, LDLR, RRAGC, TMEM150B, TBL1XR1, RHPN2P1, YWHAG, PSAPL1, CDC25B, MBOAT7, TSPYL2, MSMO1, YPEL3, PIP4P1,
ID3, TMEM74B, ETS2, OTUD3, BAIAP2L2, KRT17, TMED7, KRT16, SDCBP2, GRB7, SIRT6, GATAD2B, ADAP1, HPCAL1, CCNC, GRPEL2, CCNG2, LNX2, BIK, FOS, ALDH1A3, LAMTOR4, SMAD7, PXDC1, CERS5,
CLDN4, MICA, RCOR1, FOXA3, BABAM1, TSKU

Gene list: PMC7553275-ppat.1008851.s008.xlsx-UP HS Genes overlap-Common To Duodenum And Jejunum MAP3K14
Study: PMC7553275
